Gfap++ Astrocytes, Hippocampus
Homo sapiens, ScType database

Tissue: Hippocampus

Expressed markers (15):
ACOT11 ACSBG1 AQP4 BMPR1B EZR FABP7 FAM20A FXYD1 GFAP ID4 MYOC RORB SLC39A12 SLC6A11 SOX9
